# ISOGRANULATIMIDE

Organism: Homo sapiens
Source: Probes & Drugs

Targets (5):
- CHEK1 (checkpoint kinase 1): inhibitor; biochemical pActivity 7.0; cellular pActivity 6.36
- GSK3B (glycogen synthase kinase 3 beta): inhibitor; biochemical pActivity 6.3
- CDK1 (cyclin dependent kinase 1): biochemical pActivity 5.0
- CHEK2 (checkpoint kinase 2): inhibitor; biochemical pActivity 5.52
- PRKDC (protein kinase, DNA-activated, catalytic subunit): biochemical pActivity 5.0
